Organism: Homo sapiens
Source: ChEA3 tissue library, liver
Content: genes co-expressed with the factor in samples of this tissue

Co-expressed genes (300):
FGD4, SLC35D1, ENPP1, RNF217, ACOX1, ABCA6, A1CF, KLF12, PIK3R1, IYD, GYS2, PDLIM5, SORL1, ART4, MPDZ, DBT, DMGDH, PSD3, SOX5, GNE, ABAT, ACADSB, ABCA8, AR, EHHADH,
ACBD5, PGM1, ARHGEF26, MMUT, PBLD, RAPH1, PHLDB2, GHR, PIK3C2G, PRRG4, XDH, F9, ADH1B, DSG1, DPYD, RANBP3L, PCYOX1, PPP1R3B, PLPP3, KCND3, MASP1, ATOSA, ADRA1A, SLC38A4, ACADL,
KLKB1, ZFP1, HSD17B13, TAPT1, AASS, ABCC9, FMO4, AKR1D1, NNT, GBA3, ALDOB, SEPSECS, TIGD2, CYP2C9, NUGGC, CYP4V2, SLC2A2, ATP11C, ALDH6A1, TMT1A, MYO1B, SORBS2, ADH6, F8, GRAMD1C,
DMD, NADK2, SMIM14, ZNF385B, CFAP57, ITCH, ALDH8A1, SEC24B, ALDH5A1, SCP2, SUCLG2, ENTPD5, EPB41L4B, AFM, CBR4, DHTKD1, CYP7B1, SETD7, C6, NDST3, F11, CYP4F3, LPA, CPS1, DOP1A,
SAR1B, SLC16A2, SLC41A2, PI4K2B, BAAT, PER3, COBLL1, PDE3B, SLC22A25, HAO1, NIPAL1, NFIA, MAP3K2, ACSL1, PANK1, CLPX, KMO, SRD5A1, ASPA, GBP7, DNAJC16, GLYAT, PAIP2B, FMO3, CYP39A1,
PRKAG2, UGP2, ECM2, L3MBTL4, LONP2, APOL6, FAM47E, SRD5A2, BCKDHB, UTS2B, MTND4P20, MBL2, DIAPH2, ACSM2A, SLC35A3, CPEB3, GLYATL1, TUBE1, CDC14B, ADH1C, CTSO, EVI5, OIT3, GATM, ADGRA3,
ABCA9, BHMT2, SLCO1B1, CYP2C8, RNF152, CPED1, PAH, FAM110C, APBA1, ZC3H12C, ACACB, DPYS, RP11-959F10.6, MOGAT2, FOLH1, FBXO3, VWA8, SLC31A1, TMEM192, MAT1A, PUS10, SLC10A1, MYO16, FOLH1B, WDR72,
ADGRL2, BHMT, ZYG11B, TLR3, WWP1, ACSM3, KIAA1671, ENPEP, CRHBP, EPB41L5, F13B, RAPGEF4, KLHDC10, LRRK2, IQGAP2, LPIN2, CREBL2, SLC25A15, FNIP2, MTMR10, TTPA, NDUFS1, TUT7, TLCD4, AQP9,
IGF1, LPAL2, OTC, GC, PON1, AADAT, PPARA, SLC47A1, GLS2, ACSM2B, CGNL1, LARP4, FYB2, HAO2, AGL, BKGD, CAT, ACSM5, CYP2J2, SLC25A13, FMO5, TENM1, RORA, PLSCR4, SLC25A16,
SOWAHB, ABCB11, C8B, ZNF680, FNDC3A, SLC6A1, FMR1, GOLGA6A, MTTP, FHIP2A, NHLRC2, ACVR1C, NHLRC3, RBL2, NBPF13P, FAM149A, HSD17B4, TDO2, ST3GAL6, AHR, KLHL2, CYP4F2, HOGA1, COLEC10, DMRTA1,
MRC1, KIAA1217, THRB, MON2, CYP4A22, MMAA, IMPA1, USH2A, SLC1A2, SLC10A5, PIPOX, CYP4A11, C1S, GAS2, AC005336.4, CHN2, SLC46A3, GPAM, PCCA, SLC22A1, PECR, APOF, ARSD, CDO1, MCC,
ACADM, CDH23, CLMN, CPEB2, PHLPP1, TMEM220, SLCO1B3, AZGP1P2, ARK2C, FBXL4, SMARCA2, PLG, EDNRB, MAF, EPHX2, SLC7A2, ITPR2, CDNF, HMGCS2, DUSP10, SH3D19, CYP3A5, NAPEPLD, DEPDC7, USF3

Transcription factor: NR3C2 (nuclear receptor subfamily 3 group C member 2)
